levonorgestrel
Homo sapiens, Harmonizome dataset GeneRIF Biological Term Annotations

A 17beta-hydroxy steroid that has formula C21H28O2. (Chemical Entities of Biological Interest Ontology, CHEBI_6443)

Set type: biological term
Association: gene-biological term associations from literature-supported statements describing functions of genes
Measurement: association by literature curation

Genes (10):
CNR1, ESR1, ESR2, LIF, MMP26, NOS2, PGR, PROS1, TFPI, VEGFA
